# single-stranded DNA endonuclease activity

Organism: Rattus norvegicus
Source: Gene Ontology annotations
Aspect: molecular function
Evidence codes: IBA biological aspect of ancestor; IDA direct assay; IEA electronic annotation; ISO sequence orthology; ISS sequence or structural similarity

Catalysis of the hydrolysis of ester linkages within a single-stranded deoxyribonucleic acid molecule by creating internal breaks.

Genes annotated directly (6):
- Aste1 (asteroid structure-specific endonuclease 1): enables, IEA; ISO
- Bivm (basic, immunoglobulin-like variable motif containing): enables, IBA
- Ercc1 (ERCC excision repair 1, endonuclease non-catalytic subunit): contributes to, ISO
- Mre11 (MRE11 double strand break repair nuclease): enables, IBA; ISO
- Ptbp1 (polypyrimidine tract binding protein 1): enables, IDA PMID:12269805
- Rad50 (RAD50 double strand break repair protein): contributes to, ISS; ISO

Genes annotated directly: enables, ISO (4):
- Dclre1c (DNA cross-link repair 1C)
- Rbbp8 (RB binding protein 8, endonuclease)
- Ercc4 (ERCC excision repair 4, endonuclease catalytic subunit)
- Setmar (SET and mariner transposase domain methyltransferase)

Further genes annotated to more specific terms (4):
- Snd1 (staphylococcal nuclease and tudor domain containing 1)
- Xrcc1 (X-ray repair cross complementing 1)
- Ercc4l1 (excision repair cross-complementing rodent repair deficiency, complementation group 4-like 1)
- Xrcc4 (X-ray repair cross complementing 4)

Identifier: GO:0000014
Synonyms: single-stranded DNA endodeoxyribonuclease activity
Parent terms: is a DNA endonuclease activity; is a hydrolase activity, acting on ester bonds
Child terms with annotated genes: 3' overhang single-stranded DNA endonuclease activity (7)
